# MP_ABNORMAL_AGOUTI_PIGMENTATION

Organism: Mus musculus
Source: MSigDB 2026.2.Mm, Mammalian Phenotype Ontology

amount and distribution of yellow pigment (phaeomelanin) relative to black or brown pigment (eumelanin) is variably increased or decreased compared with a wild-type agouti pattern resulting in a range of coat color from yellow to almost black

Members (24):
Atrn, Sox10, Pomc, Ace2, Hephl1, a, Tmem79, Elovl3, Oca2, Gna11, Edar, Cux1, Mitf, Trp53, Gnaq, Mc1r, Pepd, Drd2, Sox2, Cbl, Mgrn1, Eda, Sik2, Sox18

Exact source: MP:0012076
